# Chanarin-Dorfman syndrome

Organism: Xenopus tropicalis
Source: Alliance of Genome Resources disease annotations
Evidence codes: IEA electronic annotation

A lipid storage disease that is characterized by accumulation of triglycerides in the cytoplasm of leukocytes, muscle, liver, fibroblasts, and other tissues.

Associated genes (5):
- abhd4 (abhydrolase domain containing 4): implicated via orthology, IEA based on ICT1 (Sce), abhd-5.2 (Cel), lid-1 (Cel)
- abhd5 (abhydrolase domain containing 5): implicated via orthology, IEA based on ABHD5 (Hsa), Abhd5 (Mmu), ICT1 (Sce), abhd-5.2 (Cel)
- pnpla1 (patatin like phospholipase domain containing 1): implicated via orthology, IEA based on atgl-1 (Cel)
- pnpla2 (patatin like phospholipase domain containing 2): implicated via orthology, IEA based on atgl-1 (Cel)
- pnpla3 (patatin like phospholipase domain containing 3): implicated via orthology, IEA based on atgl-1 (Cel)

Identifier: DOID:0050729
Synonyms: ABHD5-RELATED CONDITION; CDS; Chanarin-Dorfman disease; DCS; ichthyosiform erythroderma with leukocyte vacuolation; ichthyotic neutral lipid storage disease
Parent terms: is a autosomal recessive congenital ichthyosis; is a muscular disease; is a lipid storage disease
